Organism: Homo sapiens
Source: DGIdb

Targets (4):
- MC1R (melanocortin 1 receptor): inhibitor; GuideToPharmacology
- MC3R (melanocortin 3 receptor): inhibitor; GuideToPharmacology
- MC4R (melanocortin 4 receptor): inhibitor; GuideToPharmacology
- MC5R (melanocortin 5 receptor): inhibitor; GuideToPharmacology

Compound: HS024
